Organism: Mus musculus
Source: Gene Ontology annotations
Aspect: cellular component
Evidence codes: IBA biological aspect of ancestor; IEA electronic annotation; ISO sequence orthology

Genes annotated directly (2):
- Itga5: part of, IBA; IEA; ISO
- Itgb1: part of, IEA; ISO

GO term: integrin alpha5-beta1 complex
An integrin complex that comprises one alpha5 subunit and one beta1 subunit.
Identifier: GO:0034674
Synonyms: alpha5-beta1 integrin complex; VLA-5 complex
Parent terms: is a integrin complex
